# Hailey-Hailey disease

Organism: Rattus norvegicus
Source: Alliance of Genome Resources disease annotations
Evidence codes: IEA electronic annotation

A pemphigus that is characterized by recurring blistering most commonly occurring in the folds of the skin, particularly the groin and axillary regions, and has material basis in mutations in the ATP2C1 gene that result in loss of adhesion within the skin. Other sites of the body, such as the neck, perianal, and submammary regions, may likewise be affected.

Associated genes (6):
- Atp2c2 (ATPase secretory pathway Ca2+ transporting 2): implicated via orthology, IEA based on PMR1 (Sce)
- Atp2c1 (ATPase secretory pathway Ca2+ transporting 1): implicated via orthology, IEA based on ATP2C1 (Hsa), Atp2c1 (Mmu), PMR1 (Sce)
- Atp2b1 (ATPase plasma membrane Ca2+ transporting 1): implicated via orthology, IEA based on PMC1 (Sce)
- Atp2b4 (ATPase plasma membrane Ca2+ transporting 4): implicated via orthology, IEA based on PMC1 (Sce)
- Atp2b2 (ATPase plasma membrane Ca2+ transporting 2): implicated via orthology, IEA based on PMC1 (Sce)
- Atp2b3 (ATPase plasma membrane Ca2+ transporting 3): implicated via orthology, IEA based on PMC1 (Sce)

Identifier: DOID:0050429
Synonyms: ATP2C1-RELATED CONDITION; ATP2C1-RELATED DISORDERS; BCPM; benign chronic pemphigus; benign familial pemphigus; familial benign chronic pemphigus
Parent terms: is a autosomal dominant disease; is a Genetic Skin Diseases; is a pemphigus
